Organism: Mus musculus
Source: Enrichr library KOMP2 Mouse Phenotypes 2022
Set type: genes associated with a phenotype
Resource: https://www.mousephenotype.org/

Genes (14):
Actr6 Aspm Camsap3 Ccdc18 Clpp Dgki Dusp3 Glg1 Lgals7 Rc3h2 Smyd4 Trmo Trmt10a Zmym4

Gene list: Increased Circulating Glycerol Level (MP:0003443)
